cannabinoid signaling pathway
Mus musculus, Gene Ontology annotations

A G protein-coupled receptor signaling pathway initiated by a cannabinoid binding to its receptor on the cell surface, and ending with the regulation of a downstream cellular process, e.g. transcription. Cannabinoids are a class of diverse chemical compounds that include the endocannabinoids and the phytocannabinoids.

Identifier: GO:0038171
Synonyms: cannabinoid receptor signaling pathway; cannabinoid-activated signaling pathway; cannabinoid-mediated signaling pathway
Parent terms: is a G protein-coupled receptor signaling pathway
Child terms with annotated genes: endocannabinoid signaling pathway (3)
Aspect: biological process
Evidence codes: IEA electronic annotation; IMP mutant phenotype; ISO sequence orthology

Genes annotated directly (4):
- Cnr2 (cannabinoid receptor 2): involved in, IEA; ISO
- Cnr1 (cannabinoid receptor 1): involved in, ISO; IEA
- Gpr55 (G protein-coupled receptor 55): involved in, IEA
- Fabp1 (fatty acid binding protein 1, liver): acts upstream of or within, IMP PMID:23990461

Further genes annotated to more specific terms (2):
Scp2 Alox8
